Structure: cranial motor neuron
Species: Danio rerio
Database: Alliance of Genome Resources curated wild-type expression
Description: Motor neuron that innervate muscles that control eye, jaw, and facial movements of the vertebrate head and parasympathetic neurons that innervate certain glands and organs.
Identifier: ZFA:0005730
Synonyms: cranial motoneuron
Parent terms: is a motor neuron; part of head
Child terms with annotated genes: branchiomotor neuron (7)
Aspect: zebrafish anatomy

Genes expressed here (4):
- dact3a (dishevelled binding antagonist of beta catenin 3a): (Pharyngula:Prim-5, RNA in situ) PMID:25266145
- isl2a (ISL LIM homeobox 2a): (Larval:Protruding-mouth, RNA in situ) PMID:27418670
- plxna4 (plexin A4): (Pharyngula:Prim-5, RNA in situ) PMID:37283310
- slit3 (slit homolog 3 (Drosophila)): (Hatching:Long-pec, RNA in situ) PMID:11161558

Further genes annotated to more specific terms (6):
- dact3b (dishevelled binding antagonist of beta catenin 3b)
- fignl1 (fidgetin like 1)
- gata2b (GATA binding protein 2b)
- nhsl1b (NHS-like 1b)
- prickle1b (prickle homolog 1b)
- tbx20 (T-box transcription factor 20)
